Lysosomal alpha-glucosidase (GAA)
Therapeutic Target Database, successful target

Gene: GAA
Synonyms: GAA; Aglucosidase alfa; Acid maltase
Class: Glycosylase
EC number: EC 3.2.1.20
Function: Essential for the degradation of glygogen to glucose in lysosomes.

Drugs by highest clinical status
Approved: Avalglucosidase alfa
Phase 3: BMN-701 (modulator); Deoxynojirimycin (inhibitor)
Phase 2: AT845
Phase 1/2: SPK-3006; SALACINOL (inhibitor)
Phase 1: GZ402666 (modulator)
Preclinical: 5-(4-(4-Acetylphenyl)piperazin-1-ylsulfonyl)-6-chloroindolin-2-one
Investigative: Alpha-Homonojirimycin (inhibitor); 7-O-b-D-Glucopyranosyl-a-homonojirimycin (inhibitor); VALIOLAMINE (inhibitor); UNIFLORINE B (inhibitor); (-)-uniflorine A (inhibitor); N-adamantanemethyloxypentyl-1-deoxynojirimycin (inhibitor); (R)-2,6-Bis-hydroxymethyl-piperidine-3,4,5-triol (inhibitor); 2,5-imino-2,5,6-trideoxy-D-manno-heptitol (inhibitor); Alpha-7-Deoxyhomonojirimycin (inhibitor)
